# sarcomerogenesis

Organism: Gallus gallus
Source: Gene Ontology annotations
Aspect: biological process
Evidence codes: IBA biological aspect of ancestor; IEA electronic annotation

The process in which sarcomeres are added in series within a fiber.

Genes annotated directly (2):
- TCAP (titin-cap): involved in, IBA; IEA
- A0A8V0ZUU8: involved in, IEA

Identifier: GO:0048769
Synonyms: myofibril production
Parent terms: is a actomyosin structure organization; part of myofibril assembly
